# HHT2

Organism: Saccharomyces cerevisiae
Source: YeastEnrichr library PPI Hubs BioGRID 2018
Set type: interaction partners of the named gene

Genes (581):
NAB2, BDF1, RRB1, ULP1, PIK1, ING3, RSC8, SEC18, ROD1, NOC4, RAD53, RTT101, NUM1, ARP8, SAC7, ORC3, CMR1, SWC4, ING1, HTA1, RGR1, ISW2, HTB2, CDC53, WHI3,
RFA1, MAK5, YPL150W, BYE1, TOM40, TAE1, URB1, SNF6, MIT1, SET3, PGC1, SMC2, DNMT1, LEO1, PDP3, SPA2, MSH6, ADA2, HAT2, YKR018C, CHA1, YDR261W-B, FUN30, DRS1, WHI4,
YBP2, HSH155, LSB1, SET5, MHF2, UTP7, HMO1, MED8, TRP2, PSH1, RFC2, RSC3, RSC1, NOG2, YCG1, RCL1, EDC3, PEP5, SPO14, CIP1, MYO4, SNU114, MUK1, ARP7, RPC53,
REG1, SEC16, RPT3, AFG1, RSC2, STH1, SPT6, CMD1, PAN1, BEM3, TIF35, FIP1, ELP4, CKA2, HEM14, ABF2, ECM21, SPP1, GSC2, CDC33, YEF3, ISW1, HHO1, GIS2, ING5,
FKS1, PRP39, RTT109, SDA1, YAP1802, ING2, CDC28, SRB5, PSP1, VPS1, RPC40, MCM3, PNO1, PKC1, TIF4631, AZF1, SFH1, RAD51, YTA7, SNF5, RSC58, PRE5, NEW1, POL3, IDH1,
VPS60, RRP6, MOT1, GCN5, VTH1, PDB1, RRN5, TIF34, YKU70, SIN3, MRPL36, AKL1, HAS1, TPM1, RCM1, RSP5, YAF9, CHD1, VPS75, IFA38, PRE6, DIM1, PUP2, BEM2, UBC4,
RFC5, CKA1, CUE1, EXO5, RSC30, YCL020W, PRS5, JHD1, EXO84, RIO1, HOG1, RPC17, ATG1, MAD2, TOA2, YNG2, PDR1, SFB2, IPI3, CSE4, MSS116, PCT1, BMH1, STB4, TRP5,
PRE9, TAF14, NRD1, MRX6, GVP36, XRN1, PDR5, SUP45, RFC3, TCB3, CBF5, PAM1, YAP1801, RPO21, YME2, SMC3, RSE1, IPL1, CKB1, SRO9, APM3, GCN20, RNA1, HOS2, NHP6B,
MPT5, KRR1, CHC1, HTZ1, KAP123, PIN4, RSC9, SUB2, CCT3, RPT1, TOP1, UPF3, SGF73, RAD59, SNX41, SCM3, MAG2, RLF2, MSI1, PET127, SLH1, HOS3, IOC4, RPC37, IDH2,
CCT5, TIF6, EBP2, NOC2, RGT1, MSN4, TMA23, TOP3, RFC4, IKI1, ARP4, HEK2, RIM1, NGG1, PAT1, SSF1, HEL2, LDB7, TOM1, APL4, LSC1, CLA4, EIS1, SDC1, CUE3,
UTP20, RPA190, PRS3, YKT6, NAP1, FAA1, SAN1, UTP22, ALT1, RRN9, RPN1, TOR1, SGF29, MIR1, RXT2, SPT16, HXT7, PUF4, SRP40, JHD2, CHK1, SWP82, SET2, MOT2, ICS2,
OKP1, YPR089W, NOP7, GCD6, SWI3, TAF2, ALK1, SER1, ORC2, MCM2, PUF3, GPD1, BMS1, HHT2, SDD3, VID27, RRN10, TAF9, EXO70, YGL039W, MRPL7, RLP24, VTC4, TEL2, VTC3,
SWI5, GIN4, JSN1, BOI1, MYO2, VTS1, RAD54, POL2, RSC6, RPD3, SNF11, ECM5, ECM29, RPO31, UTP10, ACT1, YNG1, GIC1, ENP2, MSH2, DBP2, STE5, NTO1, GIC2, SEC10,
BMH2, PDR16, EPL1, RPC10, ESA1, ADR1, TGL4, EAF3, COG4, RVS161, NOG1, MCM6, CDC1, SNT2, GIP2, YTA6, SIF2, NMD3, NPC2, RKM5, SPC29, MCM4, CTK1, GCD1, PUF2,
SLF1, RAD52, PHO23, PBA1, CBK1, PHO2, HIS3, DBP7, HAT1, MRM1, HMT1, VMR1, SWD3, VPS13, ARP9, RFC1, SBP1, RPA135, SUP35, DHH1, YPK1, DIG1, KIN1, SIR2, SIR3,
VMA8, MCM7, TAH11, ECM30, HTB1, HTL1, ASE1, ELP6, COG6, PSP2, NUP49, MAM33, YBL005W-B, SET1, SGO1, CDC3, RFA3, HSP42, SIN4, SEC3, RIX1, TAF1, SEC28, YMR315W, HTA2,
GGA2, SWI1, CTI6, ASF1, MRPL35, MAK21, SUM1, SEC1, RPB9, PSE1, YOR142W-B, SCD5, TAO3, RGD2, SLA1, TOP2, HJURP, NAB6, RVB1, CAC2, BNI1, RPA43, LSP1, KRI1, BFR1,
UBC5, MRH4, LAM6, ATG26, CRN1, RIX7, TAF4, NUP60, LCB5, RPC31, SWI6, RET1, SSD1, SRM1, MRPL22, GRS2, ATXN7, RBG1, HSL1, KRE33, SGF11, ACS2, BRF1, RIF1, YMR050C,
UAF30, MRP7, TAF5, FAA4, SIR4, BNR1, SRP1, PDR11, FAA3, SUI2, ASK10, DBP9, ARP2, VAC8, ORC1, FHL1, SNF2, RPC82, SWD1, PHO81, VIP1, CCDC101, RCO1, CYR1, HST2,
KSP1, CLU1, MED1, SGD1, ING4, HHF1, RRP5, TRA1, PRS1, ACC1, DNM1, TPT1, EFR3, CIN8, POL1, ACTR8, YAP1, DHR2, SWD2, FAB1, MSB1, MRC1, RTT102, HHF2, HHT1,
TCB1, RPB10, MTC1, ORC5, RFA2, ELP3, INO80, APL3, CTF18, HST3, PPZ2, SPT7, UPC2, HIF1, YGR130C, BOI2, SLA2, LYS14, SKN7, SNF12, NAN1, MDL1, BRO1, EAF1, HIR1,
HEL1, RRP8, YKU80, YDR341C, DBP1, RPH1, POB3, DBF2, NOP14, SKT5, CDC39, CCE1, YCL019W, IKI3, TCP1, END3, DBP8, TWF1, GCD11, PRE10, RPF2, CCT2, BRX1, NHP6A, BCK1,
RPA49, PIF1, DOT1, VMA6, CDC48, MAE1, RRP12, TFG1, FPR4, RCY1, RTT106, AME1, PIM1, ATG2, UME1, GLT1, ARC1, MRPL17, RBG2, GFA1, RTG2, PIB2, MOT3, YJR029W, NPL6,
NUP157, RAT1, CCR4, YLR227W-B, RSC4, CDC14
